Kinase: TTBK2 (tau tubulin kinase 2)
Species: Homo sapiens
Database: KEA3, HIPPIE library
Content: binding partners from HIPPIE

Interacting proteins (11):
CEP164, CFTR, COPS5, CRK, FKBP15, GABARAPL2, KLHL12, MCM2, PTEN, TTBK1, ZWINT
